Organism: Homo sapiens
Source: Harmonizome dataset DisGeNET Gene-Disease Associations
Set type: disease
Association: gene-disease associations curated from genetic association studies
Measurement: genetic association by data aggregation from genome-wide association and other genetic association studies

Genes (14):
APOE AQP4 ASRGL1 BCAN C9orf72 CEBPZ CSF2 DMD LAMC2 NCAN PYCARD SMUG1 TNR TYMS

Gene list: (Idiopathic) Normal Pressure Hydrocephalus
Link: https://www.disgenet.org/browser/0/1/0/C2047886
